Organism: Mus musculus
Source: MSigDB 2026.2.Mm, Mammalian Phenotype Ontology

Members (57):
Amot, Apc, Bcas3, Bmpr2, Cdk2ap1, Cops6, Ctdnep1, Dad1, Ddx3x, Dsg2, Eef1e1, Efnb2, Egfr, Exosc1, Fgfr1, Fgl2, Fktn, Gapdh, Gcsh, Gdf3, Gne, Hars2, Hif1a, Hspd1, Htt,
Ilk, Kdm1a, Kmt2b, Lig3, Lonp1, Med1, Myl1, Nelfb, Nes, Nf2, Nfe2l1, Nhlrc2, Nr5a2, Palb2, Pdcd10, Rab6a, Rai1, Rangap1, Rgs4, Secisbp2, Slc34a2, Slc40a1, Smad4, Spint2, Sprn,
Stim1, Supv3l1, Tfap2c, Tnnt2, Trit1, Wdr1, Zfp949

Gene set: MP_EMBRYONIC_LETHALITY_BETWEEN_IMPLANTATION_AND_PLACENTATION_INCOMPLETE_PENETRANCE
the appearance of lower than Mendelian ratios of organisms of a given genotype due to death of some, but not all of the organisms between the point of implantation and the initiation of placentation (Mus: E4.5 to less than E9)
Exact source: MP:0011105
